Organism: Homo sapiens
Source: MSigDB 2026.2.Hs, GO biological process

Members (44):
SIRT6, PPT1, TADA2A, CPT1C, DR1, NNMT, HDAC6, HDAC3, ABHD17A, ABHD17C, BRMS1, TADA3, ABHD12, SIRT3, KAT14, FRY, ABHD17B, PPT2, BEX4, KAT2A, LYPLA2, CCAR2, SIRT5, CLN5, DESI2,
SIRT7, SIRT2, ABHD10, FLNA, ABHD13, LYPLAL1, MBIP, LYPLA1, SIRT4, NOTUM, WDR5, SGF29, YEATS2, SIRT1, DESI1, HDAC7, TPPP, EP300, ZZZ3

Set: GOBP_MACROMOLECULE_DEACYLATION
macromolecule deacylation
Exact source: GO:0098732
